Phenotype: Abnormal delivery
Species: Homo sapiens
Database: Human Phenotype Ontology gene annotations
Description: An abnormality of the birth process.
Identifier: HP:0001787
Synonyms: Delivery complication
Parent terms: is a Abnormality of prenatal development or birth
Child terms with annotated genes: Breech presentation (62); Premature rupture of membranes (23); Caesarean section (27); Ventouse delivery (4); Shoulder dystocia (2); Nuchal cord (2); Cephalohematoma (13); Induced vaginal delivery (4)

Genes with this phenotype in their diseases (1):
- LDHA (lactate dehydrogenase A): Glycogen storage disease due to lactate dehydrogenase M-subunit deficiency (ORPHA:284426, frequent)

Further genes annotated to more specific terms (127):
ACTA1, ACY1, ADAMTS2, ADAMTSL2, ADNP, AGTPBP1, ANKRD11, ARID2, ARSB, ASH1L, ASXL3, ATP6V0A2, AXIN1, CACNA1D, CD109, CDC42BPB, CFL2, CHD8, CHST3, COL1A1, COL1A2, COL25A1, COL3A1, COL5A1, COL5A2,
COQ4, CRTAP, CYP11A1, DEF6, DHCR7, DHRS3, DST, DTYMK, EEF1A2, EEFSEC, EMILIN1, ERGIC1, F2, F8, FGFR3, GGCX, GP1BA, GP1BB, HACD1, HERC2, HNRNPK, IARS2, ITGA2, ITGA2B, ITGB3,
KBTBD13, KCNK3, KDM3B, KDM6B, KLHL40, KLHL41, LEMD2, LGI1, LMOD3, LTBP4, MAGEL2, MAU2, MCM4, MED12, MKRN3, MKRN3-AS1, MKS1, MTHFS, MTM1, MYH3, MYPN, NEB, NOTCH3, NPAP1, OPA1,
ORC1, PEX1, PGBD5, PIGA, PLOD1, POLR3A, POR, PRDM5, PRKAG2, PTCD3, PTPMT1, PTPN23, PWAR1, PWRN1, RBM10, RMRP, RNU2-2, RNU4ATAC, RNU6ATAC, RRAGC, RSPRY1, RYR1, SATB1, SCN4A, SCYL2,
SERPINH1, SHPK, SLC26A2, SLC6A5, SNHG14, SNORD115-1, SNORD116-1, SON, SPINK5, SPTBN1, TAF1, TAOK1, TNXB, TPM2, TPM3, UBAP2L, UGGT1, UNC13A, UQCC2, VARS1, VKORC1, WDR83OS, WSB2, ZFX, ZMPSTE24,
ZNF469, ZNF699
